# abdominal 7 ventral oblique muscle cell

Organism: Drosophila melanogaster
Source: FlyBase phenotype annotations (phenotypic class, or the anatomical structure affected)

Any muscle cell (FBbt:00005074) that is part of some abdominal 7 ventral oblique muscle (FBbt:00058729).

Genes whose perturbation gives this phenotype (1):
- insc (inscuteable): insc<8> PMID:9347916

Further genes annotated to more specific terms (2):
- LanA (Laminin A)
- rho (rhomboid)

Identifier: FBbt:00000926
Synonyms: A7 VO cell
Parent terms: is a A1-7 ventral oblique muscle cell; is a abdominal 7 oblique muscle cell; part of abdominal 7 ventral oblique muscle
Child terms with annotated genes: muscle cell of abdominal 7 ventral oblique muscle 1 (2); muscle cell of abdominal 7 ventral oblique muscle 2 (2); muscle cell of abdominal 7 ventral oblique muscle 3 (1); muscle cell of abdominal 7 ventral oblique muscle 6 (1)
